Organism: Rattus norvegicus
Source: Rat Genome Database disease ontology annotations
Evidence codes: ISO sequence orthology

Genes annotated directly (1):
- Trpv1 (transient receptor potential cation channel, subfamily V, member 1): ISO PMID:34227878

Shown not to apply (1):
- Trpv1 : no association, ISO PMID:34227878

Disease: Cannabinoid Hyperemesis Syndrome
This is a disease that affects people who use cannabis (marijuana) long-term. Cannabinoid Hyperemesis Syndrome (CHS) involves frequent, severe nausea and vomiting.
Identifier: DOID:9009329
Synonyms: CHS
Parent terms: is a cannabis dependence; is a cannabis abuse
